GO term: sulfurtransferase activity
Species: Candida parapsilosis CDC317
Database: Gene Ontology annotations
Description: Catalysis of the transfer of sulfur atoms from one compound (donor) to another (acceptor).
Identifier: GO:0016783
Synonyms: sulphurtransferase activity
Parent terms: is a transferase activity, transferring sulphur-containing groups
Child terms with annotated genes: lipoate synthase activity (1)
Aspect: molecular function
Evidence codes: IEA electronic annotation

Genes annotated directly (2):
- CPAR2_700460 (tRNA-5-taurinomethyluridine 2-sulfurtransferase): enables, IEA
- CPAR2_405170 (thiosulfate sulfurtransferase): enables, IEA

Further genes annotated to more specific terms (1):
- LAB5 (putative lipoate synthase)
